Compound: propanil
Species: Homo sapiens
Database: DSigDB
Evidence: PubChem bioassay activity

Targets (4):
- AHR (aryl hydrocarbon receptor): Potency 54.4827 uM; AhR Potency (uM) 57.711 uM
- CYP3A4 (cytochrome P450 family 3 subfamily A member 4): Potency 15.8489 uM
- AR (androgen receptor): Ratio Potency (uM) 20.6735 uM; Potency 22.3228 uM; Ratio Potency (uM) 22.7281 uM; Potency 24.5412 uM
- ESR1 (estrogen receptor 1): Potency 54.4827 uM; ER Potency (uM) 61.1306 uM
